TNFRSF12A (Homo sapiens): relations recorded in curated interaction databases

TNFRSF12A interacts with APEX1 (BioGRID) [PMID 28986522]; BIRC2 (IntAct/BioGRID) [PMID 18606850, 20356846, 21525013]; HNRNPH1 (BioGRID) [PMID 26760575]; KRTAP3-3 (IntAct/BioGRID) [PMID 32296183]; MRPL19 (BIND) [PMID 14573547]; RAC1 (BIND/HPRD) [PMID 14573547, 17018610]; SLC30A2 (IntAct/BioGRID) [PMID 25416956, 31515488, 32296183]; TNFSF12 (IntAct/HPRD) [PMID 11728344, 16526941, 19241374, 22081603, 23438059]; TRAF1 (BioGRID/HPRD) [PMID 11728344, 12529173, 12767899]; TRAF2 (IntAct/BioGRID/HPRD) [PMID 11728344, 12529173, 12767899, 18606850, 20356846, 21525013 and 1 more]; TRAF3 (HPRD) [PMID 11728344, 12529173, 12767899]; TRAF5 (HPRD) [PMID 12529173, 12767899].